microRNA set: FAM120AOS
Species: Homo sapiens
Database: miEAA, NPInter precursor

microRNAs (5):
hsa-mir-181c, hsa-mir-24-1, hsa-mir-206, hsa-mir-181d, hsa-mir-107
